# Dentate nucleus

Organism: Mus musculus
Source: Enrichr library Allen Brain Atlas
Set type: genes expressed above or below the brain average in a brain structure
Resource: http://www.brain-map.org/

Up-regulated or higher (301):
Abcb10, Abtb2, Acadsb, Ackr5, Adam2, Adam30, Adamts16, Adap2, Adck2, Adgrf3, Agtr2, Ahr, Ambn, Ankrd22, Ankrd53, Ankrd60, Anks1, Antxrl, Anxa9, Appl2, Arhgap5, Armc7, Asph, Aste1, Astn2,
Atad2b, Atf1, Atp1a4, Baz2b, Bbs10, Bhlha9, Bmp8a, Bnc2, Bpifa2, Bpifb2, Btnl9, C14ORF39, C16ORF95, C17ORF97, C1ORF116, C2ORF73, C2ORF82, C3ORF18, C8b, C9ORF9, Ca7, Ca9, Cabyr, Card9, Casq2,
Ccdc14, Ccdc158, Ccdc17, Ccdc63, Ccdc85a, Ccin, Ccl20, Ccr5, Cd300a, Cd300c, Cdh15, Cep295nl, Cep350, Cep76, Ces4a, Cfap263, Cfap65, Chd7, Chn2, Clec4n, Cnot2, Cntfr, Cog7, Col18a1, Crybb2,
Cxcl5, Dbi, Dcst1, Dll4, Dnaaf19, Dnajc19, Dnm3, Dpf3, Dpy19l2, Dusp5, Ecm2, Egfl6, Elovl7, Entpd5, Epha2, Esam, Esrrb, Esrrg, Exph5, F5, F9, Fads1, Fam180a, Fam91a1, Fbxw8,
Flvcr1, Fndc8, Foxh1, Fshb, Garin1b, Gfer, Gjd4, Glod5, Gltpd2, Glud1, Gna14, Gnat3, Gng13, Gng5, Golim4, Gpr119, Gpr156, Gprc5c, Gpx7, Grid2, Grin2c, Hccs, Hhatl, Higd1b, Hinfp,
Hnf1a, Hoxd8, Hyls1, Icmt, Igf2bp2, Il36a, Il4ra, Ino80c, Irak4, Itih2, Jph2, Jpt2, Kcnj12, Kdm6a, Kera, KIAA0247, KIAA2026, Kif16b, Kirrel1, Krt4, Lama3, Ldaf1, Lgr6, LOC100507656, Lrrc18,
Lrrc8a, Ly6d, Mad2l1bp, Mageh1, Gckr, Mapk14, Marchf3, Mars2, Mia2, Mmp24, Mmp20, Mpp7, Mpzl1, Mrgprd, Mrpl1, Ms4a1, Mybpc1, Myom2, Mzt1, Naa30, Ndufs6, Nell1, Neurod1, Nkain4, Nkapl,
Nme8, Nobox, Nop10, Nr0b1, Nr0b2, Nsl1, Ntsr2, Nup153, Nup37, Oit3, Olfml1, Or1m1, Or51b6, Or51s1, Otog, Pals1, Pcdhb11, Pcdhgb7, Pcf11, Pck1, Pcnx3, Pcp2, Pdcl, Peds1, Pgm3,
Phpt1, Pitpnm1, Plaat1, Plcd4, Plekhg6, Pnpla3, Pou4f2, Prelid2, Prkd1, Prom2, Prox2, Prpf4, Prr15, Prss41, Psd2, Rab5c, Rac2, Rai2, Rbm39, Renbp, Rfc2, Rftn2, Rhbg, Riiad1, Rilp,
Rpusd4, Rtel1, Saxo2, Scarf1, Serpina5, Serpina9, Serpini2, Wbp4, Siae, Slc10a1, Slc16a8, Slc22a4, Slc22a5, Slc2a10, Slc2a5, Slc40a1, Rft1, Smox, Snrk, Snx8, Spata22, Sprr3, Sspo, St3gal2, Stap2,
Steap4, Stk17b, Stk24, Stk36, Stx11, Styk1, Suv39h2, Taf5, Taf7l, Tas2r131, Tas2r139, Tbx10, Tcp11x2, Tdrd9, Tead1, Tekt4, Tfap4, Tifa, Tjp2, Tmc7, Tmem186, Tmem91, Tnfsf13b, Tnmd, Treml2,
Trim14, Trim17, Trpc7, Tsnaxip1, Ttf2, Ube2v2, Ubtd1, Unc13d, Upf3b, Usp25, Vegfd, Vwc2, Wdr36, Wdr59, Wnt3, Yipf6, Zbtb26, Zbtb44, Zfp354c, Zfp622, Zfp687, Zfp691, Zic2, ZNF175, ZNF658,
Zpbp

Down-regulated or lower (300):
Aarsd1, Dcc, Acer3, Acp2, Actn2, Adcyap1, Aff4, Prg3, Aldob, Ankrd49, Ano2, Hap1, Arhgdia, Arl6, Arnt2, Arpc3, Ascl1, Atg9b, Atp6ap1, Atp8a1, Avpr1a, B3galnt1, B4galnt2, Baiap3, Bbs7,
Bdnf, Bin1, Bmp10, Borcs5, Brca2, Brd3, Brd8, Btbd16, C19ORF53, C2cd4a, C6ORF62, Cacna1e, Cartpt, Casd1, Casp2, Cbln2, Ccne2, Cct6b, Cd1d1, Cdc14a, Cdh13, Cdkn2c, Cdo1, Cenpm, Cer1,
Chaf1b, Chfr, Chsy1, Cish, Clcc1, Clec4g, Cngb3, Cnn2, Cntnap3, Col6a2, Col6a6, Copz2, Cr1l, Crabp2, Crhbp, Csn2, Cul4b, Cxcl2, Cyb561d2, Dapk1, Dapk2, Dcaf7, Dcp1b, Ddx39b, Dkk3,
Dmwd, Dnajc10, Dnajc14, Donson, Drd5, Dusp7, Eaf2, Ebi3, Edn2, Egfl7, Egln3, Egr1, Eif3h, Enpp3, Erp44, Fancl, Farp2, Fbxo25, Fbxw11, Fcgr2b, Fcrl5, Ffar3, Fga, Flot2, Fmo1,
Foxa1, Ftcd, Ftmt, Fxyd7, Fzr1, Gabra2, Gabrg3, Galnt14, Galntl6, Galr1, Gc, Gch1, Gdf3, Gfra3, Gjb3, Gng2, Gpr85, Gps1, Gpx3, Grin3a, Grm7, Ngb, Haus2, Hbs1l, Hdgfl2,
Hdgfl3, Helt, Herc1, Hpcal4, Hspa2, Htatip2, Htr1a, Hyal1, Ica1l, Ift172, Igf1, Igfbp1, Il1rapl1, Jpt1, Kbtbd4, Kcna5, Kcnj2, Kcnk2, Kif2c, Klhdc9, L1cam, Lancl1, Lctl, Lman1l, Lmod3,
Lratd1, Lrrc42, Lrrc7, Ly6h, Lypd6, Lyrm4, Lyzl4, Magt1, Matk, Mboat7, Mcfd2, Miox, Mmp7, Mospd3, Mrpl50, Mtif2, Mtmr10, Myo3b, N4bp1, Nadsyn1, Nck2, Nfkb2, Npy, Npy1r, Tec,
Nr5a1, Nt5dc1, Nxph1, Olfm2, Oprm1, OR13C8, Or4k5, Or51i2, Or52l1, Or6n1, P2ry12, Parvg, Pcdh19, Pdcl2, Pde4b, Pde8b, Pdyn, Pilra, Pitx1, Plekhf2, Plpp2, Pms1, Ppih, Ppp1r1a, Ppp6r3,
Prkacb, Prkg2, Prr3, Prrc2b, Psd, Ptgs2, Ptp4a3, Ptpro, Pyy, Rab40b, Rasgrp2, Rbbp9, Rbm14, Rcn1, Rfc3, Rnase9, Zfp36, Rnf180, Rpf2, Rps11, Rps14, Rps21, Rps23, Rtl1, Rxfp3,
S100pbp, Scn3b, Sdf4, Senp7, Set, Sim2, Sirt1, Slc22a17, Slc23a2, Slc24a3, Slc25a32, Slc26a5, Slc30a1, Slc33a2, Slc35f4, Slc44a3, Slf2, Smarca4, Spaca3, Spcs2, Spred3, Srebf2, Srsf3, Sspn, Stard3nl,
Stard4, Stx1a, Susd2, Tab2, Tacr1, Tafa5, Tent5b, Tfap2c, Tgfb1i1, Thnsl2, Timp2, Tlr9, Tmeff2, Tmem150a, Tmem176a, Tmem45b, Tmem50a, Tmem79, Tmtc3, Tnfaip8l1, Tnfrsf14, Trim27, Trim63, Tro, Trp53bp1,
Trub2, Tsc22d1, Tssk4, Ttc7, Tusc3, Txndc12, Txndc17, Ube2k, Ube2q2, Usp11, Usp29, Usp30, Vgf, Vps11, Wdr6, Wdr72, Wrnip1, Wsb1, Xirp2, Rad51, Yars2, Zcchc18, Zdbf2, Zfp661, ZNF804B
